Organism: Xenopus tropicalis
Source: Gene Ontology annotations
Aspect: biological process
Evidence codes: IBA biological aspect of ancestor; IEA electronic annotation

Genes annotated directly (4):
- rpusd2 (RNA pseudouridylate synthase domain containing 2): involved in, IBA
- rpusd1 (RNA pseudouridine synthase domain containing 1): involved in, IBA
- rpusd4 (RNA pseudouridylate synthase domain containing 4): involved in, IBA
- tsr3 (TSR3, 20S rRNA accumulation, homolog (S. cerevisiae)): acts upstream of or within, IEA

GO term: enzyme-directed rRNA pseudouridine synthesis
The intramolecular conversion of uridine to pseudouridine during ribosome biogenesis where the enzyme specifies the site that becomes pseudouridylated without using a guide RNA.
Identifier: GO:0000455
Parent terms: is a rRNA pseudouridine synthesis
